# EEC syndrome

Organism: Drosophila melanogaster
Source: Alliance of Genome Resources disease annotations
Evidence codes: IEA electronic annotation

A syndrome characterized by ectrodactyly, ectodermal dysplasia, and orofacial clefts (cleft lip-palate).

Associated genes (1):
- p53 (p53): implicated via orthology, IEA based on TP63 (Hsa)

Identifier: DOID:0060782
Synonyms: cleft lip-cleft palate-lobster claw deformity syndrome; ectrodactyly-cleft lip/palate syndrome; ectrodactyly, ectodermal dysplasia, and cleft lip-palate syndrome; ectrodactyly-ectodermal dysplasia-clefting (EEC) syndrome; ectrodactyly-ectodermal dysplasia-clefting syndrome; Rudiger syndrome 1
Parent terms: is a autosomal dominant disease; is a ectodermal dysplasia; is a syndrome; is a cleft palate; is a cleft lip
Child terms with annotated genes: ectrodactyly, ectodermal dysplasia, and cleft lip-palate syndrome 3 (1)
